# AUUUGAU

Organism: Sus scrofa
Source: miEAA, miRBase Seed family mature

microRNAs (1):
ssc-miR-9800-3p
